neuropeptide signaling pathway
Homo sapiens, Harmonizome dataset GO Biological Process Annotations 2025

The series of molecular signals generated as a consequence of a peptide neurotransmitter binding to a cell surface receptor. (Gene Ontology, GO_0007218)

Link: http://amigo.geneontology.org/amigo/term/GO:0007218
Set type: biological process
Association: gene-biological process associations from curated gene annotations
Measurement: association by literature curation

Genes (74):
ADCYAP1 AGRP CCKBR CD200R1 CMKLR2 CPE CYSLTR1 CYSLTR2 ECEL1 ECRG4 GALP GALR1 GALR2 GALR3 GLRA1 GLRA2 GLRB GNAQ GPR149 GPR37 GPR83 GPR84 HCRTR1 KISS1R LTB4R
LTB4R2 MCHR1 MCHR2 NMU NMUR1 NMUR2 NPBWR1 NPBWR2 NPFF NPFFR1 NPFFR2 NPPA NPPB NPSR1 NPVF NPY NTS NTSR1 NTSR2 NXPH2 NXPH3 NXPH4 OPRD1 OPRK1 OPRL1
OPRM1 PDYN PENK PNOC PPY PTGDR2 PYY QRFP RAPGEF2 RELA RXFP3 RXFP4 SORCS1 SORCS2 SORCS3 SORL1 SORT1 SSTR1 SSTR2 SSTR3 SSTR4 SSTR5 UCMA UTS2R
